Organism: Homo sapiens
Source: ChEA3 tissue library, lymphatic
Content: genes co-expressed with the factor in samples of this tissue

Co-expressed genes (300):
MYO10, PXDC1, RP11-1166P10.1, CTXN1, RAC3, AC005943.2, PHKA1, PSG4, STXBP1, PCDHGA4, CACNA2D1, CRMP1, ODAD2, TMEM240, KHDRBS3, LRRC8A, NME5, NHSL1, DOCK1, ENAH, STEAP3, HHIPL1, PPP1R13L, INA, FP325317.1,
TUSC1, RBFOX2, ACTN1, SHC3, GNA11, ICMT, DAPK3, AC234582.1, RP11-61N20.3, ARHGAP23, MPDZ, NUMBL, PSG1, CNTNAP3P2, SRRM3, SH3BP4, PRTFDC1, PCDHB10, FKBP9P1, FTH1P7, BCAR1, TUBB6, RP11-293B7.1, RAB3C, NCKAP1,
TCF15, PCDHGB5, NRIP3, WNT9A, NCS1, PSG9, SSC4D, STARD8, RP11-488L18.1, S100A16, NHSL2, PLXNB3, SEMA6B, ARHGEF10, BCL6B, ASAP2, RPS2P48, RP11-796G6.1, COPRS, CDC42EP5, CAVIN1, CTTN, RAC1P2, HMGN2P3, C11orf91,
ISLR2, CTC-429P9.4, TRIM45, HINT3, PVR, RP11-977G19.10, PRX, PCLO, CUEDC1, HMGB1P11, BOK, NFIC, YWHAEP5, ADAM15, SHTN1, GPRIN1, AFAP1, NPM1P35, H4C15, PARVA, H3P16, DNAJC6, EVC, ZNF887P, RCOR2,
SMAD6, SLC8A2, AL021546.6, EEF1A1P1, SYT1, KIAA2013, FJX1, FAF1, SMAD9, WRNIP1, ZNF214, ACTG1P4, HNRNPH1P3, LINC02693, ERC2, TOR4A, SCML2, STX12, PCDHB18P, FBLIM1, DPY19L1, RNF182, PRSS23, ANKRD50, RHBDF1,
PCDHB12, PLXNA2, BRINP1, PLS3, P3H4, SEMA3E, AMOTL2, ZNF358, FAM114A1, ARHGEF28, CENPB, CTD-3092A11.1, TTL, CCNL1, EXT1, PGAP4, RP11-475E11.9, NAV2, LMNA, POU3F2, FAM171A1, CHST9, MYOF, MMRN2, UBE2SP2,
AQP10, IRX2, ADCY1, TMEM17, RAC1P4, CLIC4, CEACAMP10, GPX8, EPHA2, PHYHIPL, BSN, CAVIN4, SHB, RP11-211A18.2, RP11-79L9.2, KRT18P20, CALU, STK32A, PSG6, TUBAP2, RP1-99E18.2, ABCA3, PROCR, PAICSP4, TPI1P1,
RP11-20I23.1, PTPN14, LINGO2, SPNS2, CTF1, PRDX1P1, RAI14, MSI1, AC016734.2, NOTUM, UBTD1, CDC42BPB, ZNF479, LIMS4, IGFBPL1, NES, CORO1C, HEBP1, HNRNPCP6, RP1-203P18.1, HTR1F, RP11-713C19.2, SYT13, PCDHB3, APLP2,
SEMA3F, TMEM253, POU4F2, CAMSAP2, MYOZ2, SPTBN2, KCTD9P3, LAMB1, NRG3, TM4SF1, BCO1, CD151, AC009948.7, SNHG32, AKAP12, CEACAMP11, AP000361.2, RP5-875O13.7, KCTD8, AK4P6, RPL18AP15, PTTG3P, CDK5R2, EIF2AK4, FCN2,
PPP1R37, RP11-110J1.2, SHC1P1, RGS8, RP6-159A1.2, RP3-481A17.1, DYNLL1P1, KCND2, RP11-321E2.8, CCDC40, RP11-321E2.7, ALLC, RP1-4G17.5, RP11-301G23.1, AL356806.3, C14orf132, RP1-136J15.5, SOX1, OR7C1, LUZP4, OSBPL9P2, IQCE, CRIPTOP2, RP11-552O4.2, ZNF536,
AC004022.8, AC104131.1, RP11-522B15.6, RAX, GTF2IRD2P1, XPOTP1, FAM166AP2, AL357140.1, REXO1L6P, RP11-321E2.9, YBX1P1, THAP12P1, UBE2V1P11, RP11-551G24.3, RPL7P11, UNCX, RP11-568G20.2, OR4D9, CICP9, VN1R69P, RP11-272P10.3, C18orf63, YPEL5P3, MTND5P8, RP11-447H19.2,
RP11-311D14.1, AC021106.1, C2orf69P3, CUL4AP1, AKIRIN1P1, CTC-575C13.4, SOD2P1, AC136352.2, ADAM24P, SAGE2P, APP, RP5-837M10.1, MTND1P35, ZNF859P, RP11-560B16.5, GRXCR1, B3GNT5, LRFN4, OR4C13, ATOH1, NEUROD4, SPATA46, SKA2P1, SGO1P1, RPS3AP39

Transcription factor: TEAD4 (TEA domain transcription factor 4)
